Organism: Mus musculus
Source: Alliance of Genome Resources curated wild-type expression
Aspect: anatomical structure

Genes expressed here (474):
- Folr1: (TS28, RNA in situ); (TS26, RNA in situ)
- Slco4c1: (TS26, RNA in situ); (TS28, RNA in situ)
- Ptgs2 (prostaglandin-endoperoxide synthase 2): (TS23, RNA in situ) PMID:39639083
- Cth: (TS28, immunohistochemistry) PMID:15038791
- Vil1: (TS23, RNA in situ) PMID:18346943; (TS26, RNA in situ); 1 more
- Fgfr2: (TS23, immunohistochemistry) PMID:35216141
- Tmt1b: (TS28, RNA in situ); (TS23, RNA in situ)
- Ace: (TS26, RNA in situ); (TS28, RNA in situ); 1 more
- Dnajc22: (TS28, RNA in situ)
- Mst1r: (TS25, RNA in situ) PMID:8545120
- Fbp1: (TS23, RNA in situ); (TS28, RNA in situ)
- Elavl1: (TS23, RNA in situ)
- Slc9a8: (TS28, RNA in situ)
- Slc12a3: (TS28, RNA in situ); (TS26, RNA in situ)
- Slc4a1: (TS26, RNA in situ)
- Susd2: (TS23, RNA in situ)
- Sod1: (TS25, RNA in situ) PMID:17786570
- Frzb: (TS23, RNA in situ) PMID:21267068
- Gm3134: (TS23, RNA in situ)
- Cldn10: (TS26, RNA in situ); (TS28, RNA in situ)
- Gprc5c: (TS26, RNA in situ)
- Tfap2b: (TS23, RNA in situ)
- Grik5: (TS28, knock-in reporter)
- Ttc36: (TS23, RNA in situ); (TS28, immunohistochemistry) PMID:27826126
- Dcdc2a: (TS26, RNA in situ)
- Actc1: (TS28, RNA in situ)
- Klhdc8a: (TS28, RNA in situ)
- Pygo2: (TS23, RNA in situ) PMID:21267068
- Khsrp: (TS23, RNA in situ)
- Vwa2: (TS27, immunohistochemistry) PMID:14506275
- Nphs2: (TS26, RNA in situ)
- Timp2 (tissue inhibitor of metalloproteinase 2): (TS27, immunohistochemistry) PMID:9648071; (TS25, immunohistochemistry) PMID:9648071
- Pdha1: (TS26, RNA in situ)
- Cd83: (TS28, RNA in situ)
- Slc23a2: (TS25, immunohistochemistry) PMID:22990596; (TS27, immunohistochemistry) PMID:22990596
- Nat8f1: (TS28, RNA in situ); (TS23, RNA in situ)
- Mdh2: (TS28, RNA in situ)
- Ccdc198: (TS26, RNA in situ)
- Fbp2: (TS23, RNA in situ)
- Cyp1b1: (TS23, RNA in situ)
- Nr1h4 (nuclear receptor subfamily 1, group H, member 4): (TS28, RNA in situ); (TS23, RNA in situ)
- Slc25a44: (TS28, RNA in situ)
- Cdh6: (TS26, RNA in situ); (TS23, RNA in situ)
- Gsta4: (TS26, RNA in situ)
- Cyp4a12b: (TS28, RNA in situ)
- Slc6a18: (TS28, RNA in situ); (TS26, RNA in situ)
- Eda2r: (TS23, immunohistochemistry) PMID:40650197
- Slc22a6: (TS28, RNA in situ); (TS23, RNA in situ); 1 more
- Slc8a1: (TS28, RNA in situ); (TS26, RNA in situ)
- Tmem72: (TS23, RNA in situ)
- Gpc3: (TS23, RNA in situ)
- Coxfa4: (TS28, RNA in situ); (TS26, RNA in situ)
- Abr: (TS28, RNA in situ)
- Ugt1a10: (TS26, RNA in situ)
- Trmt10c: (TS26, RNA in situ)
- Prnp (prion protein): (TS28, RNA in situ)
- Aktip: (TS26, RNA in situ)
- Susd3: (TS23, RNA in situ)
- Cldn19: (TS26, RNA in situ)
- Nid1: (TS27, immunohistochemistry) PMID:14506275
- Ccnd1: (TS28, RNA in situ); (TS23, RNA in situ)
- Kank1: (TS26, RNA in situ); (TS28, RNA in situ)
- Mdh1: (TS28, RNA in situ); (TS26, RNA in situ)
- Gclc: (TS28, RNA in situ); (TS26, RNA in situ)
- Ncam1: (TS26, immunohistochemistry) PMID:18189147; (TS27, immunohistochemistry) PMID:3048972
- Aqp2: (TS27, immunohistochemistry) PMID:11015607
- Cldn1: (TS26, RNA in situ)
- Adgra3: (TS26, RNA in situ)
- Slc5a1: (TS27, immunohistochemistry) PMID:10997927; (TS28, RNA in situ) PMID:10997927; 6 more
- Slc19a1: (TS28, RNA in situ); (TS26, RNA in situ)
- Gss: (TS28, RNA in situ); (TS26, RNA in situ)
- Fstl1: (TS25, RNA in situ) PMID:20861081
- Cbln4: (TS23, RNA in situ)
- Ugt2b34: (TS26, RNA in situ); (TS28, RNA in situ)
- Npnt: (TS23, RNA in situ)
- Por: (TS28, RNA in situ); (TS26, RNA in situ)
- Lyplal1 (lysophospholipase-like 1): (TS28, RNA in situ)
- Slc27a2: (TS26, RNA in situ); (TS28, RNA in situ); 1 more
- Dkk1: (TS23, RNA in situ)
- Clcnkb: (TS28, RNA in situ); (TS26, RNA in situ)
- Pkd2: (TS24, immunohistochemistry) PMID:10409293; (TS23, RNA in situ) PMID:10781953; 2 more
- Aldh9a1: (TS26, RNA in situ); (TS28, RNA in situ)
- Map3k7: (TS26, RNA in situ)
- Wls: (TS22, RNA in situ) PMID:20549736; (TS22, immunohistochemistry) PMID:20549736
- Plxnb2: (TS26, RNA in situ) PMID:15661641
- Pcdh19: (TS26, RNA in situ) PMID:16682261
- Ak4: (TS26, RNA in situ)
- Cpb2: (TS23, RNA in situ)
- Tle5: (TS23, RNA in situ) PMID:21267068
- Tesc: (TS23, RNA in situ); (TS23, RNA in situ) PMID:21386911
- Wt1: (TS23, immunohistochemistry)
- Psap: (TS28, RNA in situ) PMID:7992842; (TS26, RNA in situ) PMID:7992842
- Rgs2 (regulator of G-protein signaling 2): (TS28, knock-in reporter)
- Pou3f3: (TS23, RNA in situ)
- Slc34a3: (TS28, RNA in situ) PMID:28892649
- Slc25a3: (TS28, RNA in situ); (TS26, RNA in situ)
- Ctnnd1: (TS26, RNA in situ); (TS23, RNA in situ) PMID:21267068
- Azgp1: (TS28, RNA in situ)
- Ube4b (ubiquitination factor E4B): (TS28, RNA in situ); (TS26, RNA in situ)
- Dpep1 (dipeptidase 1): (TS23, RNA in situ)
- Aadat: (TS26, RNA in situ); (TS28, RNA in situ)
- Myo7a (myosin VIIA): (TS23, immunohistochemistry) PMID:9278160; (TS23, RNA in situ) PMID:9278160
- Glud1: (TS26, RNA in situ)
- Slc9a2: (TS26, RNA in situ)
- Dlst: (TS28, RNA in situ); (TS26, RNA in situ)
- Sorl1: (TS26, RNA in situ)
- Nfatc1: (TS23, RNA in situ) PMID:21267068
- Slco1a6: (TS26, RNA in situ); (TS28, RNA in situ)
- Bsnd: (TS28, RNA in situ); (TS26, RNA in situ) PMID:11687798; 1 more
- Adh1: (TS28, RNA in situ)
- Rbm47: (TS28, RNA in situ); (TS26, RNA in situ)
- Acsm1: (TS28, RNA in situ); (TS23, RNA in situ)
- Prom1: (TS28, immunohistochemistry) PMID:9356465
- Svopl: (TS23, RNA in situ)
- Myc (Myc proto-oncogene, bHLH transcription factor): (TS23, RNA in situ)
- Cideb: (TS23, RNA in situ)
- Vill: (TS28, RNA in situ)
- Lgr4: (TS24, RNA in situ) PMID:21523854
- Spp1: (TS23, immunohistochemistry); (TS27, RNA in situ) PMID:3339096; 3 more
- Atp6v1e1: (TS26, RNA in situ); (TS28, RNA in situ)
- Ptch1: (TS27, RNA in situ); (TS28, RNA in situ)
- Mal: (TS28, RNA in situ)
- Ugt1a6b: (TS28, RNA in situ); (TS26, RNA in situ)
- Ptn: (TS23, RNA in situ)
- Clu: (TS28, RNA in situ); (TS26, RNA in situ)
- Pim2: (TS25, RNA in situ) PMID:10713710
- Itga8 (integrin alpha 8): (TS23, immunohistochemistry) PMID:40101650
- Serpina10: (TS23, RNA in situ)
- Hnf4a: (TS28, immunohistochemistry) PMID:18803630; (TS23, RNA in situ); 3 more
- Gpi1: (TS28, RNA in situ); (TS26, RNA in situ)
- Calb1: (TS28, immunohistochemistry)
- Sdhd: (TS26, RNA in situ)
- Sult1d1: (TS23, RNA in situ)
- Rhbg: (TS28, RNA in situ); (TS26, RNA in situ)
- Nid2: (TS23, RNA in situ)
- Slc1a1: (TS28, RNA in situ)
- Slc52a3: (TS23, RNA in situ)
- Nup210: (TS25, RNA in situ) PMID:10469352
- Apc: (TS23, RNA in situ) PMID:21267068
- Tes: (TS23, RNA in situ)
- Ltbp1: (TS23, RNA in situ)
- Plau: (TS26, RNA in situ); (TS28, RNA in situ)
- Id1: (TS23, RNA in situ)
- Sigirr: (TS23, RNA in situ)
- Tpi1 (triosephosphate isomerase 1): (TS26, RNA in situ); (TS28, RNA in situ)
- Slc6a15: (TS26, RNA in situ); (TS28, RNA in situ)
- C1qtnf3: (TS23, RNA in situ) PMID:19000842; (TS23, RNA in situ)
- Dstyk: (TS23, immunohistochemistry) PMID:35216141
- Mmp14: (TS27, RNA in situ) PMID:9648071; (TS25, immunohistochemistry) PMID:9648071; 2 more
- Hoxa10: (TS23, RNA in situ)
- Slc33a1: (TS26, RNA in situ); (TS28, RNA in situ)
- Eps8l2: (TS26, RNA in situ)
- Tnnc1: (TS28, RNA in situ); (TS26, RNA in situ)
- Aard: (TS28, RNA in situ)
- Id2 (inhibitor of DNA binding 2): (TS23, RNA in situ)
- Aqp11: (TS23, RNA in situ); (TS26, RNA in situ); 1 more
- Has1: (TS25, immunohistochemistry) PMID:24057227
- Id3 (inhibitor of DNA binding 3): (TS23, RNA in situ)
- Fggy: (TS28, RNA in situ); (TS26, RNA in situ)
- Fmo2: (TS23, RNA in situ); (TS28, RNA in situ)
- Gpx2: (TS24, RNA in situ) PMID:21323725
- Napsa: (TS28, RNA in situ); (TS23, RNA in situ) PMID:18346943; 1 more
- Rdh16f2: (TS23, RNA in situ)
- Aldh7a1: (TS26, RNA in situ); (TS28, RNA in situ)
- Mtor: (TS23, immunohistochemistry) PMID:35216141
- Map2k2 (mitogen-activated protein kinase kinase 2): (TS26, RNA in situ)
- Cd2ap: (TS26, RNA in situ)
- Atp1a1: (TS24, RNA in situ) PMID:8203495
- Slc3a1: (TS28, RNA in situ); (TS23, RNA in situ); 1 more
- App: (TS26, RNA in situ)
- Ttr: (TS23, RNA in situ); (TS26, RNA in situ); 1 more
- Aldh1a2: (TS26, RNA in situ)
- Got2: (TS26, RNA in situ)
- Spp2: (TS28, RNA in situ); (TS23, RNA in situ)
- Slc38a5 (solute carrier family 38, member 5): (TS26, RNA in situ)
- Vldlr (very low density lipoprotein receptor): (TS23, RNA in situ)
- Gpd1: (TS23, RNA in situ); (TS28, RNA in situ)
- Ace2 (angiotensin converting enzyme 2): (TS26, RNA in situ)
- Gria4: (TS23, RNA in situ)
- Ezr: (TS26, RNA in situ); (TS28, RNA in situ)
- Zfp7: (TS28, RNA in situ); (TS26, RNA in situ)
- Retreg1: (TS26, RNA in situ)
- Cdh11: (TS23, RNA in situ); (TS28, RNA in situ)
- Has3: (TS25, immunohistochemistry) PMID:24057227
- Scnn1b: (TS23, RNA in situ); (TS23, RNA in situ) PMID:21386911; 2 more
- Mxi1: (TS23, RNA in situ)
- Mif: (TS26, RNA in situ)
- Slc31a2 (solute carrier family 31, member 2): (TS26, RNA in situ)
- Cyp27b1: (TS27, RNA in situ)
- Atp1b1: (TS26, RNA in situ); (TS28, RNA in situ)
- Wnk1: (TS28, RNA in situ); (TS26, RNA in situ)
- Niban1: (TS23, RNA in situ)
- Ano1: (TS23, RNA in situ)
- Hdc: (TS23, RNA in situ); (TS28, RNA in situ)
- Acadm: (TS26, RNA in situ); (TS28, RNA in situ)
- Spint2: (TS23, RNA in situ) PMID:17452023
- Hoxa11: (TS24, knock-in reporter) PMID:18942146
- Adamts5: (TS23, RNA in situ)
- Pax8: (TS23, RNA in situ)
- Tinag: (TS28, RNA in situ); (TS26, RNA in situ)
- Arhgap24: (TS28, RNA in situ); (TS26, RNA in situ)
- Lhx1 (LIM homeobox protein 1): (TS23, RNA in situ); (TS27, RNA in situ); 1 more
- Itgb6: (TS25, RNA in situ) PMID:11095652
- Col6a3: (TS23, RNA in situ)
- Vdr: (TS25, RNA in situ); (TS23, RNA in situ); 1 more
- Plekha1: (TS28, RNA in situ); (TS26, RNA in situ)
- Unc5cl: (TS23, RNA in situ)
- Afp: (TS26, RNA in situ)
- Slc25a5 (solute carrier family 25 (mitochondrial carrier, adenine nucleotide translocator), member 5): (TS26, RNA in situ); (TS28, RNA in situ)
- Slc34a2: (TS28, immunohistochemistry) PMID:28892649; (TS28, RNA in situ) PMID:28892649
- Slc13a3: (TS25, RNA in situ); (TS28, RNA in situ); 1 more
- Uqcrh: (TS28, RNA in situ); (TS26, RNA in situ)
- Gaa: (TS28, RNA in situ) PMID:10233847
- Tmod1: (TS28, knock-in reporter) PMID:25721257
- Hsd3b5: (TS28, RNA in situ); (TS26, RNA in situ)
- Adk: (TS26, RNA in situ)
- Ndel1: (TS28, RNA in situ)
- Bcs1l: (TS26, immunohistochemistry) PMID:17049929
- Lrp2 (low density lipoprotein receptor-related protein 2): (TS22, immunohistochemistry); (TS26, RNA in situ); 3 more
- Enpp2 (ectonucleotide pyrophosphatase/phosphodiesterase 2): (TS26, RNA in situ); (TS28, RNA in situ)
- Fzd3 (frizzled class receptor 3): (TS23, RNA in situ) PMID:21267068
- Cyp4a12a: (TS28, RNA in situ)
- Lamb1: (TS28, RNA in situ); (TS26, RNA in situ)
- Glyctk: (TS23, RNA in situ); (TS28, RNA in situ)
- Ass1: (TS26, RNA in situ); (TS28, RNA in situ)
- Me3: (TS23, RNA in situ); (TS28, RNA in situ)
- Slc7a9: (TS26, RNA in situ); (TS28, RNA in situ)
- Slc22a2: (TS26, RNA in situ); (TS28, RNA in situ)
- Ca15: (TS28, RNA in situ); (TS26, RNA in situ)
- Slc16a7: (TS28, RNA in situ); (TS26, RNA in situ)
- Gsta1: (TS28, RNA in situ); (TS27, RNA in situ)
- Gm2a (GM2 ganglioside activator protein): (TS28, RNA in situ); (TS26, RNA in situ)
- Slc16a12: (TS26, RNA in situ)
- Lgals9: (TS28, immunohistochemistry) PMID:9153289
- Aldoa: (TS26, RNA in situ); (TS28, RNA in situ)
- Gpr176: (TS23, RNA in situ)
- C130073F10Rik: (TS28, RNA in situ)
- Has2: (TS25, immunohistochemistry) PMID:24057227
- Cd24a: (TS23, RNA in situ)
- Slc13a1: (TS26, RNA in situ); (TS28, RNA in situ)
- Nphs1 (nephrosis 1, nephrin): (TS23, immunohistochemistry) PMID:35216141
- Gstm2: (TS28, RNA in situ)
- Heyl: (TS23, RNA in situ)
- Cux1: (TS27, RNA in situ) PMID:8840273
- Gcnt1: (TS26, RNA in situ); (TS23, RNA in situ); 1 more
- Slc18a1: (TS23, RNA in situ); (TS26, RNA in situ); 1 more
- Slc5a2: (TS26, RNA in situ); (TS28, RNA in situ)
- Bdh2: (TS28, RNA in situ); (TS23, RNA in situ)
- Cpt1a: (TS26, RNA in situ)
- Eps8: (TS26, RNA in situ); (TS28, RNA in situ)
- Sostdc1: (TS26, RNA in situ); (TS23, RNA in situ) PMID:21267068
- Wscd1: (TS26, RNA in situ)
- Cdh4: (TS23, RNA in situ)
- Gpr137b: (TS23, RNA in situ); (TS23, RNA in situ) PMID:19000842
- Akr1c6: (TS28, RNA in situ)
- Ctsb (cathepsin B): (TS23, RNA in situ)
- Foxi1: (TS26, RNA in situ); (TS23, RNA in situ); 1 more
- Gsr: (TS26, RNA in situ)
- Sema3c: (TS26, RNA in situ)
- Slc25a30: (TS26, RNA in situ); (TS28, RNA in situ)
- Fxyd2: (TS28, RNA in situ); (TS26, RNA in situ)
- Kcnj1: (TS26, RNA in situ); (TS23, RNA in situ); 1 more
- Ca2: (TS28, RNA in situ); (TS26, RNA in situ)
- Kcnk1: (TS26, RNA in situ); (TS28, RNA in situ)
- 4833412E19Rik: (TS23, RNA in situ)
- Hapln1: (TS23, RNA in situ)
- Pepd: (TS28, RNA in situ)
- Slc32a1 (solute carrier family 32 (GABA vesicular transporter), member 1): (TS23, RNA in situ)
- Fmo1: (TS23, RNA in situ) PMID:18346943
- Sox9: (TS23, RNA in situ); (TS27, RNA in situ)
- Cycs: (TS26, RNA in situ); (TS28, RNA in situ)
- Eci2: (TS28, RNA in situ)
- Hoxc10: (TS22, RNA in situ) PMID:9510030
- Fabp3: (TS28, RNA in situ); (TS26, RNA in situ)
- Idh1: (TS26, RNA in situ); (TS28, RNA in situ)
- Ctnna1: (TS28, RNA in situ)
- Cldn6: (TS23, RNA in situ); (TS28, RNA in situ)
- Prdx1 (peroxiredoxin 1): (TS28, RNA in situ); (TS26, RNA in situ)
- Hand1: (TS23, RNA in situ)
- Gad1: (TS28, RNA in situ)
- Gpx6 (glutathione peroxidase 6): (TS28, RNA in situ); (TS26, RNA in situ)
- Baz2a: (TS23, RNA in situ)
- Anxa13: (TS26, RNA in situ)
- Ca4: (TS26, RNA in situ); (TS28, RNA in situ)
- Nfs1: (TS23, RNA in situ)
- Clcnka: (TS26, RNA in situ); (TS28, RNA in situ)
- Clcn5: (TS26, RNA in situ)
- Slc6a19: (TS28, RNA in situ); (TS26, RNA in situ)
- Gata2: (TS28, RNA in situ)
- Slc2a5: (TS26, RNA in situ)
- Gk: (TS28, RNA in situ); (TS23, RNA in situ)
- Prodh2: (TS26, RNA in situ); (TS28, RNA in situ); 1 more
- Slc41a2 (solute carrier family 41, member 2): (TS26, RNA in situ)
- Myo15b: (TS23, RNA in situ)
- Krt8: (TS26, RNA in situ)
- Slc34a1: (TS28, RNA in situ) PMID:28892649; (TS28, RNA in situ); 2 more
- Pcbd1: (TS26, RNA in situ)
- Gart: (TS26, RNA in situ)
- Sord: (TS23, RNA in situ); (TS28, RNA in situ)
- Rnf186: (TS23, RNA in situ)
- Slc23a1: (TS23, RNA in situ); (TS28, RNA in situ)
- Slc7a13 (solute carrier family 7, (cationic amino acid transporter, y+ system) member 13): (TS28, RNA in situ); (TS26, RNA in situ)
- Tmem176a: (TS28, RNA in situ); (TS26, RNA in situ)
- P3h2 (prolyl 3-hydroxylase 2): (TS26, RNA in situ)
- Mmrn1 (multimerin 1): (TS28, RNA in situ)
- Six1: (TS25, knock-in reporter) PMID:12783782
- Slc22a19 (solute carrier family 22 (organic anion transporter), member 19): (TS26, RNA in situ); (TS28, RNA in situ)
- Slc22a5: (TS28, RNA in situ)
- Fzd4 (frizzled class receptor 4): (TS23, RNA in situ) PMID:21267068
- Osr2 (odd-skipped related 2): (TS23, RNA in situ)
- Slc14a1: (TS26, RNA in situ)
- Slc9a3: (TS26, RNA in situ)
- Slc38a3: (TS26, RNA in situ)
- Sim1: (TS26, RNA in situ)
- Slc22a12: (TS28, knock-in reporter); (TS26, RNA in situ); 1 more
- Nudt19: (TS28, RNA in situ); (TS26, RNA in situ)
- Slco1a1: (TS28, RNA in situ); (TS26, RNA in situ)
- Tff3: (TS24, immunohistochemistry) PMID:28485250; (TS23, immunohistochemistry) PMID:28485250
- Jag1: (TS23, RNA in situ)
- Igsf5 (immunoglobulin superfamily, member 5): (TS26, RNA in situ)
- Ldha: (TS28, RNA in situ); (TS26, RNA in situ)
- Nherf1: (TS23, RNA in situ) PMID:21267068
- Dusp6: (TS23, RNA in situ)
- Casr: (TS26, RNA in situ); (TS28, RNA in situ)
- Slc17a3: (TS26, RNA in situ); (TS28, RNA in situ)
- Slc12a1 (solute carrier family 12, member 1): (TS28, RNA in situ) PMID:7573490; (TS28, RNA in situ); 3 more
- Slc39a8: (TS26, RNA in situ)
- Aldob: (TS26, RNA in situ); (TS28, RNA in situ)
- Umod (uromodulin): (TS28, RNA in situ); (TS28, immunohistochemistry)
- Acaa2: (TS26, RNA in situ); (TS28, RNA in situ)
- Ly6a: (TS23, RNA in situ); (TS26, RNA in situ); 1 more
- Esrra: (TS23, RNA in situ)
- Acox1: (TS26, RNA in situ); (TS28, RNA in situ)
- Dll1: (TS27, RNA in situ); (TS23, RNA in situ)
- Pgrmc1: (TS28, RNA in situ)
- Pla2g2f: (TS28, RNA in situ)
- Hhex: (TS28, RNA in situ)
- Rcc1: (TS28, RNA in situ); (TS26, RNA in situ)
- Ctnnb1: (TS23, RNA in situ) PMID:21267068; (TS28, RNA in situ)
- Pipox: (TS23, RNA in situ); (TS28, RNA in situ)
- Lef1: (TS23, RNA in situ) PMID:21267068
- Sall1: (TS26, RNA in situ) PMID:11404093; (TS23, RNA in situ)
- Serpina1c: (TS26, RNA in situ)
- Tcn2: (TS28, RNA in situ); (TS23, RNA in situ) PMID:18346943; 1 more
- Apom: (TS23, RNA in situ); (TS28, RNA in situ)
- Edaradd: (TS23, RNA in situ)
- Sema5a: (TS23, RNA in situ)
- Glul: (TS26, RNA in situ); (TS28, RNA in situ)
- C2: (TS23, RNA in situ)
- Acox2: (TS28, RNA in situ)
- Csnk1g2: (TS23, RNA in situ) PMID:21267068
- Adamts16: (TS26, RNA in situ)
- Steap2: (TS26, RNA in situ)
- Eya4: (TS23, RNA in situ)
- Ube2k: (TS23, immunohistochemistry) PMID:35216141
- Dzip1: (TS23, RNA in situ)
- Vangl2: (TS23, immunohistochemistry) PMID:40101650
- Snrpa1: (TS28, RNA in situ); (TS26, RNA in situ)
- Gclm: (TS24, RNA in situ) PMID:11933164
- Emx2: (TS23, RNA in situ)
- Cryl1: (TS25, RNA in situ); (TS23, RNA in situ); 1 more
- Negr1: (TS26, RNA in situ); (TS28, RNA in situ)
- Dvl3: (TS23, RNA in situ) PMID:21267068
- Anpep: (TS28, RNA in situ); (TS26, RNA in situ)
- Mapk3: (TS23, immunohistochemistry) PMID:35216141
- Slc22a7: (TS26, RNA in situ)
- Nek8: (TS26, immunohistochemistry) PMID:18189147; (TS27, immunohistochemistry) PMID:18189147; 3 more
- Vim: (TS23, immunohistochemistry) PMID:35216141
- Cdc42: (TS23, RNA in situ) PMID:21267068
- Lig1: (TS28, RNA in situ); (TS26, RNA in situ)
- Hsd3b4 (hydroxy-delta-5-steroid dehydrogenase, 3 beta- and steroid delta-isomerase 4): (TS23, RNA in situ) PMID:18346943
- Slc14a2: (TS26, RNA in situ)
- Slc43a2: (TS26, RNA in situ)
- Lamc2: (TS22, RNA in situ) PMID:7882992
- Irx1: (TS23, RNA in situ)
- Extl3: (TS26, RNA in situ)
- Kcnj16: (TS26, RNA in situ)
- Ptpn23: (TS24, knock-in reporter) PMID:19378249; (TS28, knock-in reporter) PMID:19378249
- Wfdc2: (TS23, RNA in situ)
- Pdzk1: (TS23, RNA in situ) PMID:18346943
- Ccdc86: (TS23, RNA in situ)
- Papss2: (TS23, RNA in situ)
- Hnf1b: (TS23, RNA in situ); (TS24, knock-in reporter) PMID:10518496
- Entpd5: (TS28, RNA in situ); (TS23, RNA in situ)
- Pcsk9: (TS23, RNA in situ)
- Hoxa13: (TS26, RNA in situ); (TS28, RNA in situ)
- Uqcrc1: (TS26, RNA in situ); (TS28, RNA in situ)
- Slc22a1: (TS26, RNA in situ)
- Slc4a11 (solute carrier family 4, sodium bicarbonate transporter-like, member 11): (TS26, RNA in situ)
- Col18a1: (TS23, RNA in situ)
- Slc6a13: (TS23, RNA in situ); (TS28, RNA in situ); 1 more
- Arnt2: (TS23, RNA in situ) PMID:9545558
- Ambp (alpha 1 microglobulin/bikunin precursor): (TS23, RNA in situ)
- S1pr3: (TS23, RNA in situ)
- Idh3a: (TS26, RNA in situ)
- Atp6v1b1: (TS28, RNA in situ)
- Pamr1: (TS26, RNA in situ)
- Slc26a4: (TS28, RNA in situ)
- Traf7: (TS23, immunohistochemistry) PMID:40650197
- Mogat2: (TS23, RNA in situ)
- Slc22a13: (TS26, RNA in situ); (TS28, RNA in situ)
- Fzd6: (TS23, RNA in situ) PMID:21267068
- Slc35b1: (TS26, RNA in situ); (TS28, RNA in situ)
- Cdk4: (TS28, RNA in situ)
- Celsr1: (TS26, immunohistochemistry) PMID:20843830
- Etv4: (TS23, RNA in situ)
- Slc47a1 (solute carrier family 47, member 1): (TS26, RNA in situ); (TS28, RNA in situ)
- Myo5b: (TS26, RNA in situ)
- Kcnj15: (TS26, RNA in situ); (TS28, RNA in situ); 1 more
- Slc12a8: (TS26, RNA in situ); (TS28, RNA in situ)
- Afm: (TS28, RNA in situ)
- Slc60a2a: (TS28, RNA in situ); (TS23, RNA in situ)
- Ywhaq (tyrosine 3-monooxygenase/tryptophan 5-monooxygenase activation protein theta): (TS23, RNA in situ)
- Hipk2: (TS26, RNA in situ)
- Map3k12 (mitogen-activated protein kinase kinase kinase 12): (TS23, RNA in situ) PMID:9010475; (TS25, RNA in situ) PMID:9010475
- Pacsin2: (TS27, immunohistochemistry) PMID:23235565
- Mmp2: (TS25, immunohistochemistry) PMID:9648071; (TS27, immunohistochemistry) PMID:9648071
- Hpgd: (TS28, RNA in situ)
- Pter: (TS26, RNA in situ); (TS28, RNA in situ); 1 more
- Lama1: (TS26, RNA in situ); (TS23, RNA in situ)
- Greb1: (TS23, RNA in situ)
- Cyp2j6: (TS28, RNA in situ)
- 9230104K21Rik: (TS23, RNA in situ)
- Stard4: (TS23, RNA in situ)
- Csrp2: (TS28, RNA in situ) PMID:11748300
- Lamc1: (TS22, RNA in situ) PMID:7882992; (TS26, RNA in situ)
- Acaa1b: (TS28, RNA in situ); (TS23, RNA in situ)
- Acss2: (TS24, RNA in situ) PMID:12049778
- Ap1m2: (TS26, RNA in situ); (TS28, RNA in situ)
- Ppm1l: (TS26, RNA in situ)
- Sort1: (TS26, RNA in situ)
- Mapk1: (TS23, immunohistochemistry) PMID:35216141
- Miox (myo-inositol oxygenase): (TS28, RNA in situ) PMID:11880337; (TS27, RNA in situ) PMID:11880337; 4 more
- Aadac: (TS26, RNA in situ); (TS28, RNA in situ); 1 more
- Slc35a3: (TS28, RNA in situ); (TS26, RNA in situ)
- 0610005C13Rik: (TS25, RNA in situ); (TS28, RNA in situ); 1 more
- Ugt2b37: (TS23, RNA in situ); (TS28, RNA in situ)
- Pcdh9: (TS23, immunohistochemistry) PMID:40650197
- Clic6: (TS23, RNA in situ)
- Dld: (TS26, RNA in situ); (TS28, RNA in situ)
- Mecom: (TS26, RNA in situ)
- Wnk4: (TS28, RNA in situ); (TS26, RNA in situ)
- Mt1: (TS28, RNA in situ); (TS26, RNA in situ)
- Gtf2ird1: (TS26, knock-in reporter) PMID:17239664
- Aldh1l1: (TS28, RNA in situ); (TS23, RNA in situ)
- Prss8: (TS28, RNA in situ); (TS26, RNA in situ)
- Itga7: (TS28, RNA in situ)
- Mlxipl: (TS28, RNA in situ)
- Syne4: (TS26, RNA in situ); (TS28, RNA in situ)
- Cldn2: (TS23, RNA in situ) PMID:18346943; (TS26, RNA in situ)
- Slc2a9: (TS26, RNA in situ); (TS28, RNA in situ)
- Clrn3: (TS28, RNA in situ); (TS26, RNA in situ)
- Aldh4a1: (TS28, RNA in situ); (TS26, RNA in situ)
- Dab2: (TS26, RNA in situ); (TS28, RNA in situ)
- Acsl1: (TS28, RNA in situ)
- Slc6a20b: (TS23, RNA in situ); (TS26, RNA in situ); 1 more
- S100g: (TS28, RNA in situ); (TS27, RNA in situ); 2 more
- Cdh1: (TS26, RNA in situ); (TS23, immunohistochemistry) PMID:3902535
- Slc67a1: (TS28, RNA in situ); (TS26, RNA in situ)
- Aqp1: (TS28, RNA in situ); (TS23, immunohistochemistry) PMID:40650197; 3 more
- Cldn8: (TS23, RNA in situ); (TS26, RNA in situ); 1 more
- Slc10a6: (TS26, RNA in situ)
- Ugt1a2: (TS26, RNA in situ); (TS28, RNA in situ)
- Casp4: (TS23, RNA in situ)
- Slc2a2: (TS28, RNA in situ); (TS26, RNA in situ)
- Cep164: (TS28, knock-in reporter) PMID:31990917
- Slc4a4: (TS26, RNA in situ); (TS28, RNA in situ)
- Slc17a1: (TS28, RNA in situ) PMID:28892649
- Slc5a3: (TS26, RNA in situ); (TS28, RNA in situ)
- Fgfr1: (TS23, immunohistochemistry) PMID:35216141
- Cgref1: (TS23, RNA in situ); (TS28, RNA in situ)
- Slc16a10: (TS28, RNA in situ)
- C1qbp: (TS28, RNA in situ); (TS23, RNA in situ)
- Pkd1: (TS23, RNA in situ) PMID:10781953; (TS26, RNA in situ) PMID:10781953

Further genes annotated to more specific terms (156):
Scpep1, Pxn, Gcsh, Lama5, Crip2, Bax, Rorc, Adamts4, Acat2, Rsf1, Flcn, Ift88, Angpt1, Gpx3, Pam16, Id4, Foxj2, Lgmn, Cdkn1c, Abcf1, Lipa, Slc1a4, Ptger3, Ndrg1, Lamp2,
Scin, 8030497I03Rik, Aqp7, Mep1b, Nepn, Smad9, Ostf1, Calm2, Rab17, Emb, Agtr1a, Hmox1, Itln1, Nek1, Hmgn2, Frk, Trim2, Satb2, Atp6v1b2, Slk, Trim44, Hnf1a, Nr2c1, Pax3, Ggt1,
Bmp7, Irx2, Kiss1r, Rab11a, Crim1, Cnnm2, Slc5a12, Ptk2, Fhod1, Irx3, Phpt1, Mki67, Clic4, Ca12, Lamp1, Wwtr1, Tns1, Dlk1, Timm8b, Dach1, Nrm, Usp22, Zfp91, Plod2, Mep1a,
Aqp3, Ctsd, Wdr83, Als2, Crocc, Hes5, Samd9l, Gjb2, Gcm1, Arvcf, Krt7, Stxbp2, Vdac1, Nr3c1, Kap, Crispld2, Stx3, Lrrk2, Fut4, Arg2, Rela, Cubn, Pcnt, Ptpn11, Slc22a22,
Amn, Ephb2, Serpinh1, Ahsg, Bicc1, Epha1, Gsn, Ptpn1, Cyp2j5, Pde11a, Rab18, Pcdh1, Ptpn12, Smad1, Sap18, Hmox2, Gjb1, Arf6, Epha7, Tmprss2, Lzts2, Efnb2, Pvalb, Mdk, Lmo4,
Bcar1, Zbtb7a, Ing4, Hint1, Tcf21, Scnn1g, Agtr1b, Stk39, Uri1, Stc1, Limk2, Slc17a5, Dlk2, Slc16a1, Slc31a1, Anxa11, Ncoa4, Agt, Arl13b, Bcl2, Fhl1, Hmga1b, Anapc11, Fkbp10, Prdx5,
Ar, Bdkrb1, Slc3a2, Hmga1, Klf9, Tfe3

Structure: cortical renal tubule
Identifier: EMAPA:18976
Parent terms: is a renal tubule; part of renal cortex; part of early nephron; part of stage IV immature nephron; part of maturing nephron; part of mature nephron; part of developing capillary loop stage nephron group; part of late tubule
Child terms with annotated genes: cortical early proximal tubule (257); cortical early distal tubule (106); renal connecting tubule (98); renal proximal tubule (412); renal distal tubule (284); anlage of loop of Henle of cortical renal tubule (228); cortical renal tubule of mature nephron group (286); cortical renal tubule of maturing nephron group (99); cortical renal tubule of capillary loop nephron group (242); renal convoluted tubule (17)
